Organism: Homo sapiens
Source: Gene Ontology annotations
Aspect: biological process
Evidence codes: IEA electronic annotation; ISS sequence or structural similarity

Genes annotated directly (1):
- FOXJ1 (forkhead box J1): involved in, ISS; IEA

GO term: positive regulation of central B cell tolerance induction
Any process that activates or increases the frequency, rate, or extent of central B cell tolerance induction.
Identifier: GO:0002897
Synonyms: up regulation of central B cell tolerance induction; up-regulation of central B cell tolerance induction; upregulation of central B cell tolerance induction
Parent terms: is a positive regulation of central tolerance induction; is a positive regulation of B cell tolerance induction; is a regulation of central B cell tolerance induction
Regulates: positively regulates central B cell tolerance induction
